Organism: Homo sapiens
Source: Gene Ontology annotations
Aspect: cellular component
Evidence codes: IBA biological aspect of ancestor; IEA electronic annotation; IPI physical interaction; ISS sequence or structural similarity

Genes annotated directly (2):
- ITGA9: part of, IPI PMID:25748048; ISS; IBA; IEA
- ITGB1: part of, IPI PMID:25748048; ISS; IEA

GO term: integrin alpha9-beta1 complex
An integrin complex that comprises one alpha9 subunit and one beta1 subunit.
Identifier: GO:0034679
Synonyms: alpha9-beta1 integrin complex
Parent terms: is a integrin complex
